# ABprpaaapa

Organism: Caenorhabditis elegans
Source: WormBase anatomy annotations

embryonic cell

Genes expressed here (5):
- egl-18 (Putative transcription factor egl-18): WBPaper00004833 | enriched, WBPaper00061340
- elt-6 (Transcription factor elt-6): WBPaper00004833
- hcp-3 (Histone H3-like centromeric protein hcp-3): uncertain, WBPaper00005281
- nhr-2 (Nuclear hormone receptor family member nhr-2): uncertain, WBPaper00002779
- ten-1 (EGF-like domain-containing protein;Teneurin-1;Tox-GHH domain-containing protein): WBPaper00025239

Genes expressed here: WBPaper00040986 (4):
cdc-5L, F21D5.9, myrf-2, R144.3

Genes expressed here: enriched, WBPaper00061340 (299):
acr-16, agt-1, air-1, air-2, ape-1, arch-1, asfl-1, asm-2, asp-4, aspm-1, atg-16.2, atg-4.1, B0198.3, B0511.11, bah-1, bed-2, blos-9, bmk-1, C03A7.2, C03B1.7, C06E1.9, C06E7.4, C08B11.9, C08F1.10, C09H10.5,
C10A4.1, C17E4.10, C24H12.1, C24H12.2, C34F6.9, C43D7.8, C44F1.1, C48D5.3, C49C3.7, C52E4.7, cav-1, cdc-25.2, cdk-1, cdk-7, cdk-8, cdl-1, cdt-1, ced-5, ceh-30, ceh-31, ceh-43, ces-2, cki-1, clec-266, cnd-1,
coh-1, csp-3, cutl-29, cutl-9, cyk-4, cyp-13A2, D1086.3, D2096.5, daf-16, dars-2, ddr-2, del-4, dma-1, dnj-23, dpl-1, dpt-1, E01G4.5, ebp-2, egli-1, eif-2alpha, ekl-6, elt-4, F01D4.5, F08F8.10, F10E7.1,
F13H8.8, F14B8.6, F15D3.9, F17E5.2, F18A12.2, F18H3.1, F23B12.4, F26F4.8, F32E10.5, F32E10.9, F33H2.2, F33H2.3, F33H2.6, F35D2.3, F37C12.10, F38A5.2, F40F11.3, F40G9.14, F40G9.15, F40G9.6, F42A6.6, F45D11.5, F46E10.2, F52B11.2, F52B5.7,
F53A2.9, F53H2.3, F54D5.5, F55A11.4, F56A8.4, F59B2.8, F59E12.1, fbxb-10, fbxb-100, fbxb-37, fbxb-42, fbxb-43, fbxb-66, fbxb-70, fbxb-71, fbxb-74, fbxb-75, fbxb-98, fbxc-19, fbxc-28, fbxc-29, fbxc-47, fis-2, flh-3, gmn-1,
gtf-2H4, H03G16.5, H04M03.3, H14E04.2, H43I07.1, hil-2, hil-7, his-24, his-34, his-48, hlh-14, hlh-2, hlh-34, hmg-1.1, hmg-1.2, hmg-6, hpo-9, htz-1, hum-7, inft-2, irld-61, K02A11.2, K04G7.1, kbp-1, kbp-5,
klp-19, knl-1, knl-2, lips-10, lips-17, M02D8.3, maa-1, mab-20, mat-3, mcm-4, mdf-2, metl-9, mib-1, mix-1, mlst-8, mob-4, moc-1, mog-5, msp-78, mxl-1, ndc-80, nlp-57, nosr-1, npp-26, npr-16,
orc-5, otub-1, pdr-1, phm-2, pigq-1, piki-1, pinn-1, pis-1, plk-1, plp-2, pole-2, pop-1, pph-4.1, ppm-1.D, pptr-2, pqbp-1.2, pqn-63, pros-1, pssy-1, pyr-1, R07B1.5, R07B1.6, R11E3.2, R13A5.11, R74.7,
rba-1, rbbp-5, reps-1, rfc-2, rnh-1.0, rnp-2, rotr-1, rsa-2, rsef-1, rtcb-1, sas-5, set-3, skr-19, skr-20, skr-21, sld-5, sox-2, spe-58, srh-217, sri-67, sti-1, swsn-2.2, T01G5.7, T02C1.2, T04H1.5,
T05F1.4, T05G5.4, T09B9.1, T10E9.1, T10F2.2, T16A1.10, T28A8.6, T28B8.1, tag-322, tag-65, tat-3, tbb-4, tbc-14, toe-2, tpxl-1, trip-4, trmt-6, ttr-18, ubh-1, ugt-50, unc-129, unc-83, unc-86, ung-1, usip-1,
vab-3, W02D7.5, W02D9.2, W03G11.4, W04A8.4, W04A8.6, W05H12.2, W09H1.4, W10D9.1, wapl-1, wrn-1, Y106G6D.5, Y106G6E.4, Y106G6H.6, Y113G7B.28, Y11D7A.3, Y17G7B.21, Y17G9B.11, Y34D9A.7, Y37E3.30, Y38C1AA.1, Y38F1A.8, Y43E12A.3, Y45F3A.9, Y45G5AM.7,
Y48G8AL.15, Y50D4C.5, Y50E8A.5, Y53H1A.2, Y54G2A.36, Y57A10B.6, Y59A8B.24, Y60A3A.16, Y69H2.7, Y71F9AL.6, Y71F9AL.7, Y75B8A.18, Y75B8A.8, Y92H12BL.1, Y94H6A.3, yju-2, ZC21.10, ZK1098.11, ZK1290.5, ZK354.3, ZK512.1, ZK909.6, ZK930.6, ZK938.11

Identifier: WBbt:0006149
Parent terms: is a embryonic cell
